GO term: L-citrulline biosynthetic process
Species: Pseudomonas aeruginosa PAO1
Database: Gene Ontology annotations
Description: The chemical reactions and pathways resulting in the formation of L-citrulline, N5-carbamoyl-L-ornithine, an alpha amino acid not found in proteins.
Identifier: GO:0019240
Synonyms: citrulline anabolism; citrulline biosynthesis; citrulline formation; citrulline synthesis
Parent terms: is a amino acid biosynthetic process; is a non-proteinogenic amino acid biosynthetic process
Aspect: biological process
Evidence codes: IBA biological aspect of ancestor

Genes annotated directly (2):
- arcB (ornithine carbamoyltransferase): involved in, IBA
- argF (ornithine carbamoyltransferase): involved in, IBA
